GO term: xanthophyll catabolic process
Species: Mus musculus
Database: Gene Ontology annotations
Description: The chemical reactions and pathways resulting in the breakdown of xanthophylls, oxygen-containing carotenoids.
Identifier: GO:0016124
Synonyms: xanthophyll breakdown; xanthophyll catabolism; xanthophyll degradation
Parent terms: is a carotenoid catabolic process; is a xanthophyll metabolic process
Child terms with annotated genes: lutein catabolic process (1); zeaxanthin catabolic process (1)
Aspect: biological process
Evidence codes: IDA direct assay

Genes annotated directly (1):
- Bco2 (beta-carotene oxygenase 2): involved in, IDA PMID:21106934
